C20orf173 (Homo sapiens): relations recorded in curated interaction databases

C20orf173 interacts with HGS (IntAct/BioGRID) [PMID 32296183].